Set: PMC7300082-41598 2020 66556 MOESM11 ESM.xlsx-Supplementary Table 10-RELA RELA
Species: Homo sapiens
Database: Enrichr library Rummagene transcription factors
Study: PMC7300082
Set type: gene sets mined from supplementary tables of open-access papers
Resource: https://rummagene.com/

Genes (49):
CD7 GOLGA4 CYP51A1 OCM PRRX1 BRAF RXRG MB CLDN7 NDST1 CXCL2 IL15 HBG1 XRCC5 MTHFR CYP1A1 ABHD4 CXCL1 OCM2 EIF4A3 PAPSS2 EXO1 SNX24 CXCL3 CCT2
SRC MKRN1 PPP2R1B ALDOA UXT MKRN4P PARP12 SOD1 BCAR3 NDUFB7 KLF7 RANBP1 PDHA2 HBG2 CROT B3GALT6 CNTFR LPAR1 CPQ DGCR8 NEK7 PPP3R2 SDHD FGL2
